neuroblast NB4-4
Drosophila melanogaster, Alliance of Genome Resources curated wild-type expression

Neuroblast that delaminates at S4 and generates a motorneuron and several interneurons during the embryonic stage (Schmid et al., 1999). In the embryo, one of these cells can be found in each hemisegment from S1-A9 (Birkholz et al., 2013; Urbach et al., 2016). In the larva, it resumes proliferation in all thoracic segments (Lacin and Truman, 2016). The neurons that develop from this neuroblast after larval hatching form postembryonic lineage 24, composed exclusively of motorneurons.

Identifier: FBbt:00001415
Synonyms: lineage 24 neuroblast; lineage NB4-4 neuroblast; NB 24; neuroblast 24; neuroblast NB4-4
Parent terms: is a stage 4 neuroblast; is a segmentally-repeated neuroblast

Genes expressed here (6):
- svp (seven up): (embryonic stage 11, in situ reporter) PMID:1295739
- hkb (huckebein): (embryonic stage 10, RNA in situ) PMID:11071757; (embryonic stage 11, RNA in situ) PMID:11071757; 1 more
- ey (eyeless): (larval stage, immunohistochemistry) PMID:26975248; (embryonic stage, immunohistochemistry) PMID:26975248
- toy (twin of eyeless): (embryonic stage, immunohistochemistry) PMID:26975248; (larval stage, immunohistochemistry) PMID:26975248
- ems (empty spiracles): (larval stage, immunohistochemistry) PMID:26975248; (embryonic stage, immunohistochemistry) PMID:26975248
- klu (klumpfuss): (embryonic stage 11, immunohistochemistry) PMID:9192868
